Set: Pantetheine
Species: Homo sapiens
Database: Harmonizome dataset HMDB Metabolites of Enzymes
Description: An amide obtained by formal condensation of the carboxy group of pantothenic acid and the maino group of cysteamine. (Chemical Entities of Biological Interest Ontology, CHEBI_16753)
Link: http://www.hmdb.ca/metabolites/HMDB03426
Set type: metabolite
Association: protein-metabolite associations by manual literature curation
Measurement: association by literature curation

Genes (7):
- PANK4 (pantothenate kinase 4 (inactive))
- PANK2 (pantothenate kinase 2)
- PANK1 (pantothenate kinase 1)
- VNN2 (vanin 2)
- PANK3 (pantothenate kinase 3)
- VNN1 (vanin 1)
- VNN3P (vanin 3, pseudogene)
